# achondrogenesis type IB

Organism: Saccharomyces cerevisiae S288C
Source: Alliance of Genome Resources disease annotations
Evidence codes: IEA electronic annotation

An achondrogenesis that has material basis in mutation in the SLC26A2 gene which results in umbilical or inguinal hernia and a prominent rounded abdomen.

Associated genes (1):
- YPR003C (uncharacterized protein): implicated via orthology, IEA based on SLC26A2 (Hsa)

Identifier: DOID:0080055
Synonyms: ACG1B; achondrogenesis, Fraccaro type; achondrogenesis type 1B; Fraccaro achondrogenesis
Parent terms: is a autosomal recessive disease; is a achondrogenesis; is a achondroplasia
